Organism: Homo sapiens
Source: Harmonizome dataset Pathway Commons Protein-Protein Interactions
Set type: interacting protein
Association: protein-protein associations from low-throughput or high-throughput protein-protein interaction data
Measurement: association by data aggregation

Genes (15):
- NKX2-5 (NK2 homeobox 5)
- NCK1 (NCK adaptor protein 1)
- CREBBP (CREB binding lysine acetyltransferase)
- SMAD2 (SMAD family member 2)
- DRAP1 (DR1 associated protein 1)
- TGIF1 (TGFB induced factor homeobox 1)
- FOXG1 (forkhead box G1)
- TCF3 (transcription factor 3)
- SMAD4 (SMAD family member 4)
- SMAD3 (SMAD family member 3)
- EP300 (EP300 lysine acetyltransferase)
- PIK3R1 (phosphoinositide-3-kinase regulatory subunit 1)
- GRB2 (growth factor receptor bound protein 2)
- ELAC2 (elaC ribonuclease Z 2)
- TCF12 (transcription factor 12)

Gene set: FOXH1
forkhead box H1. FOXH1 encodes a human homolog of Xenopus forkhead activin signal transducer-1. FOXH1 protein binds SMAD2 and activates an activin response element via binding the DNA motif TGT(G/T)(T/G)ATT. [provided by RefSeq, Jul 2008] (NCBI Entrez Gene Database, 8928)
Link: http://www.ncbi.nlm.nih.gov/gene/8928
